negative regulation of lymphocyte proliferation
Mus musculus, Gene Ontology annotations

Any process that stops, prevents or reduces the rate or extent of lymphocyte proliferation.

Identifier: GO:0050672
Synonyms: down regulation of lymphocyte proliferation; down-regulation of lymphocyte proliferation; downregulation of lymphocyte proliferation
Parent terms: is a negative regulation of mononuclear cell proliferation; is a regulation of lymphocyte proliferation; is a negative regulation of lymphocyte activation
Regulates: negatively regulates lymphocyte proliferation
Child terms with annotated genes: negative regulation of B cell proliferation (19); negative regulation of T cell proliferation (72)
Aspect: biological process
Evidence codes: IEA electronic annotation; IMP mutant phenotype; ISO sequence orthology; ISS sequence or structural similarity

Genes annotated directly (6):
- Foxp3 (forkhead box P3): acts upstream of or within, IMP (negatively regulates lymphocyte proliferation) PMID:16227984; IMP (negatively regulates lymphocyte proliferation) PMID:16275384
- Gal (galanin and GMAP prepropeptide): involved in, ISO
- Il2 (interleukin 2): acts upstream of or within, IMP (negatively regulates lymphocyte proliferation) PMID:16227984
- Il2ra (interleukin 2 receptor, alpha chain): acts upstream of or within, IMP (negatively regulates lymphocyte proliferation) PMID:16227984
- Lst1 (leukocyte specific transcript 1): involved in, ISS; ISO
- Sox11 (SRY (sex determining region Y)-box 11): involved in, IEA; ISO

Further genes annotated to more specific terms (81):
Arg1 Arg2 Atm Bmp4 Btk Btla Btn2a2 Casp3 Cblb Cd24a Cd274 Cd276 Cd300a Cd44 Cdkn2a Ceacam1 Cebpb Clec4g Crtam Ctla4 Dlg1 Dlg5 Erbb2 Fcgr2b Foxj1
Glmn Gnrh1 Gpnmb H2-Aa Havcr2 Ido1 Ihh Il10 Il20rb Il4i1 Inpp5d Itch Laptm5 Lgals9 Lrrc32 Lyn Mad1l1 Marchf7 Ndfip1 Pawr Pdcd1lg2 Pde5a Peli1 Pkn1 Pla2g2d
Pla2g2f Pla2g5 Prdm1 Prkar1a Prnp Ptpn11 Ptpn6 Rc3h1 Ripor2 Scgb1a1 Scrib Sdc4 Sftpd Shh Slc4a2 Slfn1 Spn Tarm1 Tgfb1 Tmem131l Tnfrsf13b Tnfrsf14 Tnfrsf21 Twsg1 Tyrobp
Vsig4 Vsir Vtcn1 Xcl1 Zbtb7b Zc3h12d
